# TG(14:0/18:4(6Z,9Z,12Z,15Z)/18:3(6Z,9Z,12Z))

Organism: Homo sapiens
Source: Harmonizome dataset HMDB Metabolites of Enzymes
Set type: metabolite
Association: protein-metabolite associations by manual literature curation
Measurement: association by literature curation

Genes (34):
- APOC3 (apolipoprotein C3)
- MOGAT2 (monoacylglycerol O-acyltransferase 2)
- LIPG (lipase G, endothelial type)
- DGAT2 (diacylglycerol O-acyltransferase 2)
- P4HB (prolyl 4-hydroxylase subunit beta)
- DGAT1 (diacylglycerol O-acyltransferase 1)
- LIPA (lipase A, lysosomal acid type)
- APOA4 (apolipoprotein A4)
- LPL (lipoprotein lipase)
- LIPF (lipase F, gastric type)
- PNPLA3 (patatin like domain 3, 1-acylglycerol-3-phosphate O-acyltransferase)
- MOGAT3 (monoacylglycerol O-acyltransferase 3)
- PLB1 (phospholipase B1)
- APOB (apolipoprotein B)
- LIPE (lipase E, hormone sensitive type)
- CEL (carboxyl ester lipase)
- CPT1A (carnitine palmitoyltransferase 1A)
- MGLL (monoglyceride lipase)
- PNLIPRP2 (pancreatic lipase related protein 2 (gene/pseudogene))
- MTTP (microsomal triglyceride transfer protein)
- APOE (apolipoprotein E)
- PNLIPRP1 (pancreatic lipase related protein 1)
- CPT2 (carnitine palmitoyltransferase 2)
- PNPLA4 (patatin like domain 4, phospholipase and triacylglycerol lipase)
- APOA5 (apolipoprotein A5)
- CES1 (carboxylesterase 1)
- CD36 (CD36 molecule (CD36 blood group))
- LIPC (lipase C, hepatic type)
- MOGAT1 (monoacylglycerol O-acyltransferase 1)
- CPT1B (carnitine palmitoyltransferase 1B)
- APOA1 (apolipoprotein A1)
- CETP (cholesteryl ester transfer protein)
- PNLIP (pancreatic lipase)
- SLC27A1 (solute carrier family 27 member 1)

Link: http://www.hmdb.ca/metabolites/HMDB42797
